GO term: Ser-tRNA(Ala) deacylase activity
Species: Bos taurus
Database: Gene Ontology annotations
Description: Catalysis of the hydrolysis of misacylated Ser-tRNA(Ala).
Identifier: GO:0002196
Parent terms: is a aminoacyl-tRNA deacylase activity
Aspect: molecular function
Evidence codes: IBA biological aspect of ancestor; IEA electronic annotation

Genes annotated directly (3):
- AARS1 (alanyl-tRNA synthetase 1): enables, IEA
- AARSD1 (alanyl-tRNA synthetase domain containing 1): enables, IBA
- PRORSD1 (prdX-deacylase domain-containing protein 1): enables, IBA
